# peptide histaminyltransferase activity

Organism: Gallus gallus
Source: Gene Ontology annotations
Aspect: molecular function
Evidence codes: IEA electronic annotation; ISS sequence or structural similarity

Catalysis of the reaction: histamine + L-glutaminyl-[protein] = 5-histaminyl-L-glutamyl-[protein].

Genes annotated directly (1):
- TGM2 (transglutaminase 2): enables, IEA; ISS

Identifier: GO:0120299
Parent terms: is a acyltransferase activity, transferring groups other than amino-acyl groups
